mature T-cell and NK-cell lymphoma
Mus musculus, Alliance of Genome Resources disease annotations

A T-cell non-Hodgkin lymphoma that has material basis in mature T lymphocytes and natural killer cells.

Identifier: DOID:0050743
Synonyms: mature T-cell and natural killer cell lymphoma; NK-T cell lymphoma
Parent terms: is a T-cell non-Hodgkin lymphoma
Child terms with annotated genes: peripheral T-cell lymphoma (15); nasal type extranodal NK/T-cell lymphoma (7)
Evidence codes: IEA electronic annotation

Associated genes (1):
- H19 (H19, imprinted maternally expressed transcript): implicated via orthology, IEA based on H19 (Hsa)

Further genes annotated to more specific terms (22):
- Abcb1a (ATP-binding cassette, sub-family B member 1A)
- Abcb1b (ATP-binding cassette, sub-family B member 1B)
- Ccl20 (C-C motif chemokine ligand 20)
- Ccl26 (C-C motif chemokine ligand 26)
- Ccr6 (C-C motif chemokine receptor 6)
- Cd274 (CD274 antigen)
- Cdkn2a (cyclin dependent kinase inhibitor 2A)
- Cdkn2b (cyclin dependent kinase inhibitor 2B)
- Clu (clusterin)
- Fas (Fas cell surface death receptor)
- Gpx3 (glutathione peroxidase 3)
- H2-Ab1 (histocompatibility 2, class II antigen A, beta 1)
- Havcr2 (hepatitis A virus cellular receptor 2)
- Hif1a (hypoxia inducible factor 1, alpha subunit)
- Il18 (interleukin 18)
- Il4 (interleukin 4)
- Irf4 (interferon regulatory factor 4)
- Prdm1 (PR domain containing 1, with ZNF domain)
- Rc3h1 (RING CCCH (C3H) domains 1)
- Sod2 (superoxide dismutase 2, mitochondrial)
- Stat3 (signal transducer and activator of transcription 3)
- Stat4 (signal transducer and activator of transcription 4)
